Disease: Stricture of ureter
Species: Homo sapiens
Database: DisGeNET, all sources
UMLS: C3887590
Class: Anatomical Abnormality

Score 0.1 to 0.3 (10):
- CDH11 (cadherin 11)
- CTLA4 (cytotoxic T-lymphocyte associated protein 4)
- FLNA (filamin A)
- HLA-DPA1 (major histocompatibility complex, class II, DP alpha 1)
- HLA-DPB1 (major histocompatibility complex, class II, DP beta 1)
- PRTN3 (proteinase 3)
- MAP3K7 (mitogen-activated protein kinase kinase kinase 7)
- SETBP1 (SET binding protein 1)
- PTPN22 (protein tyrosine phosphatase non-receptor type 22)
- PIGT (phosphatidylinositol glycan anchor biosynthesis class T)

Score below 0.1, mostly text-mined (2):
- LCN2 (lipocalin 2)
- HAVCR1 (hepatitis A virus cellular receptor 1)
